Organism: Mus musculus
Source: MSigDB 2026.2.Mm, Mammalian Phenotype Ontology

Members (326):
Tmem97, Arrdc4, Dnase1l3, Mrap2, Trf, Sik3, Chordc1, Jak2, Fbrsl1, Prkag1, Tceal9, Pofut2, Ccdc122, Hmox2, Entpd6, Trim9, Zfpm1, Commd9, Ckb, Rnf10, Hook2, Tcf7l2, Gak, Wnt4, Cavin3,
Grin3b, Mpzl2, Micu2, Cdk5rap2, Pdzd8, Tmem11, Piezo1, Elovl6, Pdgfc, Prxl2b, Khsrp, Prkg1, Epg5, Dicer1, Zswim1, Nrsn2, Emsy, Klf14, Gfpt2, Nexmif, Ltn1, Arhgap30, Zftraf1, Fcrla, Ap4e1,
Kmt2e, Cotl1, Ppp1r14d, Zfp574, Ttc7, Pdcd6ip, 1700025G04Rik, Mtmr1, Eps8l1, Spta1, Clcnkb, Sptb, Ramp1, Abcg8, Slc40a1, Irag1, Npm1, Nelfa, Aars2, Ep300, Ireb2, Atg4b, Adgrf5, Id3, Apbb1ip,
Dbn1, Klf13, Wdr27, Arhgef15, Disc1, Agtr1a, Prkab1, Kcnn1, Slc15a3, Sbf1, Slc24a4, Vps33a, Slc11a2, Rasa3, Prdx1, Myh7b, Susd1, Gpc1, Ppp1r15a, Duoxa2, Alad, Tnks, Gda, Herc1, Phb1,
Tagln2, Ampd2, Xpo7, Syt9, Stpg4, Sbno1, Tal1, Prkaa1, Cpm, Cpox, Mettl6, Crlf3, Natd1, Tbc1d20, Fer, Notch3, Cdc42, Kcnn4, Hmgb1, Spice1, Klf3, Klf1, Atp5f1e, Emc8, Rapgef4,
Usp54, Tfrc, Shld1, Ptgis, Cnot7, 4933402N03Rik, Abcb4, Elmod1, Dcun1d3, Wdr45, Fate1, Zfp474, Itch, Nrxn1, Cldn18, Slc5a11, Tmprss6, Kcna2, Stx5a, Vps13c, Chd7, Rtn4rl2, Nutm1, Smoc1, Foxp3,
Sdc4, Hagh, Slfn14, Terf2ip, Exoc6, Ttc28, Ulk1, Gigyf2, Cand2, Ppp3r2, Scand1, Leprot, Spred2, Dus2, Glra2, Col4a5, Antxr2, Fech, Cap2, Elmo1, Stra6l, Fam53b, Trem6l, Plekhf2, Zfp445,
Mir451a, Uros, Tnip1, Hpf1, Dusp3, Jak1, Fbxo7, Gatm, Dync1li1, Clock, Col26a1, Ninj2, C8b, Tfap4, Rpl32, Pkn1, Art4, Ddx55, Mgat4b, Plac9, Mfsd1, Rit1, Sgsm1, Dph6, C2cd4b,
Ints12, Myct1, Lepr, Wars1, Fnip1, Kat2b, Chd1, Pkhd1l1, Mki67, Arpc1b, Pdcd7, Dcaf5, Drg1, Xrcc5, Il6ra, Lrrk1, Pdgfrb, Ftl1, Med23, Man2a1, Ces2f, Slc29a3, Gsta4, Atp4a, Cxcr2,
Ezh1, Plag1, Gna11, Dennd5b, Paip1, Hk1, Gimap5, Cd1d1, Slc51b, Nemp1, Hba-x, Rab2a, Atl2, Oprl1, Snrnp40, Bex2, Zbtb24, Nt5c3, Tfr2, Gnptg, Naxe, Irgm1, 4930591A17Rik, Fbxo11, Chsy1,
Lztr1, Clpp, Epor, Ppia, Chst10, Hba-a1, Chic1, Cdk12, Klk5, Gnao1, Xbp1, Podxl, Lig1, Pla2g2e, Kcne2, Mettl24, Nfe2l2, Pdik1l, Fgb, Spns3, Gpr146, Ush1c, Tdp1, Synj1, Slc1a4,
Ahsp, Timm8a1, Elovl5, Ank1, Acot5, Sdc2, Tkt, Abcg5, Hycc1, Vil1, Rap1gap, Tex261, Nalcn, Cep15, Runx1, Lyn, Trim16, Abi3bp, Cog6, Slc6a4, Lpin2, Kcnk13, Oplah, Cxcl13, Tcim,
Spz1, Fgd5, E2f4, Nudcd3, Il20ra, Mir144, Osbpl8, Trex1, Wdr11, Dmd, Flnb, Tbc1d22a, Adipor1, C1qtnf7, Rreb1, Izumo1r, Trappc9, Fcho2, Hmox1, Galnt18, Bnip3l, Hbb-bh2, Usp32, Fbxo36, Dcaf15,
Pxdc1

Gene set: MP_ABNORMAL_RED_BLOOD_CELL_DISTRIBUTION_WIDTH
an anomaly in the coefficient of variance (reference range) of the red blood cell volume for an organism
Exact source: MP:0010066
